Gene set: PMC8431913-12967 2021 3041 MOESM2 ESM.xlsx-down-ID
Species: Homo sapiens
Database: Enrichr library Rummagene signatures
Study: PMC8431913
Set type: gene sets mined from supplementary tables of open-access papers
Resource: https://rummagene.com/

Labelled down (504):
PPFIBP1, FAM111A, ZNG1E, CEACAM3, RIN2, PDZD8, LILRA2, DACH1, MS4A4E, TRIM59, NLRP12, NR6A1, APOBEC3B, TXLNA, NT5DC3, CYP4F3, KIR2DL2, PARD6B, ZBTB37, TMEM120A, KIR2DL5B, FKBP1C, ARID2, SET, SPNS3,
FNIP1, SRSF6, CAPG, CHST12, NUDT19, PLIN3, PLIN5, ISG20L2, TMEM192, TULP4, GCNT1, CBX6, BCL6, IGF2, PLAC8, GLTP, SAR1A, DPYSL2, MEIS1, PRR13, RRBP1, EARS2, TPSAB1, DEGS1, CDA,
BZW1, HSPA1A, TMEM38A, TSPYL6, C3AR1, PRRG4, TNFAIP8, VPS33A, SGPL1, PPP3CA, PATE3, PARP1, CDC42, GBP2, ARID3A, PIGBOS1, DNAJC12, GASK1B, KAZN, TLR8, CLIC5, ITGAM, SLC25A52, LAT2, POLR1F,
CEACAM7, HOXB6, SLPI, H4C15, BST1, MSH5, RAB33B, PRTN3, SENP5, LCOR, H4C14, FAM110B, PAN3, LYPLA2, TMBIM4, HLA-DRB3, EXOSC6, HINT3, AP5B1, GTF2H2C_2, HIGD1B, ARPC2, P3H4, KIR2DP1, POLR2J3,
CALCRL, LUM, TWIST2, HSPA5, PAFAH1B2, RMND5A, ZNG1F, CTSG, MIDEAS, ENO1, CEACAM4, PMPCA, UCN, NME8, CEBPZOS, SLC22A15, PLD4, KIR3DL1, H4C8, EIF2S3B, P2RY6, SNCAIP, CRCP, NRROS, H4C11,
SIGLEC11, APOBEC3H, MARCKS, IFNGR1, TAPBP, PCYOX1, CAMK1, APOBEC3F, HIVEP3, NXPE3, HLA-DRB1, KIR2DL4, TUBA1A, APOL2, FGFR4, CXCR2, FANCF, RNF168, LPCAT2, NME6, SLX4IP, ANKRD22, HMGN2, H4C4, TRPS1,
GBP1, IL1R2, RIT1, PAIP2B, ZYG11B, MILR1, GATC, SERPINB10, FEM1A, FFAR2, GPR34, LIN7A, C5AR2, GPBAR1, HLA-DRB4, PTPN22, UTP14A, CXCL1, H4C1, NAIP, MTX1, LILRB2, MS4A4A, TENT5A, EIF2S3,
ITGAX, RNF24, NRBF2, ACP3, PSG7, CRLF3, CDC26, FYTTD1, CPNE3, MDM2, HOXA7, OASL, COX15, CLGN, CASP2, CHIT1, ATP8B3, ZNG1C, PIP4K2A, AK2, FTO, ZNF880, CAPZA1, KIR2DS2, MRPL49,
EAF1, METTL6, RIN1, ZNG1A, ATP8B4, PSMG3, FCN1, FCN2, KRT23, LAPTM4A, TP53INP2, NUBPL, PYHIN1, TSNAX, METTL2A, H4C9, SIRPB1, FAHD2A, LILRA6, FOXC1, CPNE8, SCIMP, AP1S3, TARM1, NUP62,
DDX55, PHAX, SUOX, ANXA3, EIF3CL, SIGLEC16, SLC16A3, H4C16, PRDX3, SLC25A51, LGALS2, VPS26A, MPV17L, PPP1CB, PSMD10, VTA1, EREG, DHRS3, TPD52, S1PR2, DSG2, CYP2S1, KIR2DS4, GAPDH, EIF4H,
CEACAM6, TRIM16, TAF9B, ZNF184, MOB3A, NF2, SIRPG, CD24, PSG3, SINHCAF, LRRC47, LILRB1, ATP6V1B2, PSMC1, SBNO1, GBP3, EEF1A1P5, ERO1A, LRRK1, CEACAM21, PNO1, ZNF562, PNRC2, MRPL30, CCR1,
PSG4, KIR3DL3, ADNP, GLT1D1, SNX27, LILRB5, MIER1, PHACTR2, GIPR, CPM, METTL2B, OR52W1, PRXL2C, TIMM10B, CACUL1, TMEM92, TPMT, MRE11, NUAK2, PHACTR1, RNASE3, APOBEC3G, FUT7, DLK1, SH2D1B,
GPR22, ASB9, RNPS1, SPRING1, CHP1, GNMT, TSG101, TPM3, CPA3, AGAP2, IFI30, KBTBD7, ANKRD40, DERL3, GTF2H2, RASGRP4, LLPH, SH2D3C, OCLN, MOCS3, KIR3DP1, HACD3, TLR4, TMEM59, ZNG1B,
IDH3A, CARHSP1, UTP14C, CYP27A1, LRG1, APOL1, SLC67A2, MED18, RAD54L2, INTS7, UBXN2B, H4C12, APOBEC3D, MARCHF6, ELK4, TYW5, KLHL2, CXCL3, H4C6, HOMER3, ANXA1, HNRNPLL, ZCCHC4, MYO7B, PLPBP,
CTTN, EEF1A1, TPI1, CWF19L1, LILRA1, FKBP1A, CXCL2, DHRS9, KIR2DS5, NAGK, TMEM33, GRWD1, KIR2DL5A, DCP1A, IRF2BPL, TMCO1, TMEM184C, B4GALT5, LILRA3, ALOX5AP, SERPINF1, EIF3C, RBM4B, MSS51, HOXA9,
MNDA, ALKBH4, MR1, SMU1, FGL2, NMNAT1, RBM48, NOL8, BLOC1S3, CAT, ABCC6, GTF2H2C, LMAN2, EMB, RENBP, PEX6, C1QA, RAP2B, HOXA10, KIR3DS1, KIR2DL3, DNAJC3, GIGYF1, CARMIL1, LCP1,
CD300A, KCNE1, C1QC, FAAP24, OSTM1, FAHD2B, FAM234B, MS4A3, RAB3D, SMG8, PDIA6, PSG9, TNFSF10, BST2, ASF1B, RBBP5, LACC1, SERPINA1, PSG8, ARL11, DBR1, UBE2G2, MCEMP1, CEBPE, SH3KBP1,
TMEM154, H4C3, MMP8, BAG4, MMP17, CEP19, CCL23, DUSP7, TRIM16L, GPR132, BROX, PTPRE, TOR1AIP1, KIAA0319L, TRIM21, SLC68A1, ICA1, GTF2IRD2, H4C2, GTF2IRD2B, TPSB2, CCL15, HILPDA, DZIP1L, COG8,
TSPYL1, TLE3, HSH2D, H4C5, KIR2DL1, MCM4, SLC35F6, ZNF266, KIR2DS3, PPP2R5C, CEACAM5, CEACAM1, S100A11, PCOLCE2, DDX19A, CEBPA, LILRA4, ZNF561, GCA, GSPT2, SETSIP, CX3CR1, CDCA7L, SIGLEC10, MTARC1,
CBX5, PSG1, HERPUD1, MED20, KIR2DS1, TMED10, GPR141, GATAD2B, POLR2J, PSG6, TLR7, KIR3DL2, ALDH2, AK1, RNASE2, POLR2J2, PLIN2, PRXL2A, CD74, POPDC2, COLGALT1, PAQR7, HLA-DRB5, OLR1, SLC2A5,
PCCA, H4C13, CSF2RA, STRN3
